GO term: negative regulation of macrophage differentiation
Species: Sus scrofa
Database: Gene Ontology annotations
Description: Any process that stops, prevents, or reduces the frequency, rate or extent of macrophage differentiation.
Identifier: GO:0045650
Synonyms: down regulation of macrophage differentiation; down-regulation of macrophage differentiation; downregulation of macrophage differentiation
Parent terms: is a negative regulation of myeloid leukocyte differentiation; is a regulation of macrophage differentiation
Regulates: negatively regulates macrophage differentiation
Aspect: biological process
Evidence codes: IEA electronic annotation; ISS sequence or structural similarity

Genes annotated directly (3):
- ADIPOQ (adiponectin, C1Q and collagen domain containing): involved in, IEA
- C1QC (complement C1q C chain): involved in, IEA
- QKI (QKI, KH domain containing RNA binding): involved in, ISS
